# kinesin II complex

Organism: Drosophila melanogaster
Source: Gene Ontology annotations
Aspect: cellular component
Evidence codes: IBA biological aspect of ancestor; IEA electronic annotation

A complex consisting of two distinct motor subunits that form a heterodimer complexed with a third non-motor accessory subunit, the kinesin associated protein or KAP; the KIF3 heterodimer interacts via its C-terminal portion with KAP, which is thought to regulate the binding of the motor to cargo membranes.

Genes annotated directly (1):
- Kap3 (Kinesin associated protein 3): part of, IBA; IEA

Identifier: GO:0016939
Parent terms: is a kinesin complex
